Gene set: glcnac
Organism: Homo sapiens
Source: Harmonizome dataset GeneRIF Biological Term Annotations
Set type: biological term
Association: gene-biological term associations from literature-supported statements describing functions of genes
Measurement: association by literature curation

Genes (18):
- LGALS3 (galectin 3)
- LAMC2 (laminin subunit gamma 2)
- DAG1 (dystroglycan 1)
- CHST4 (carbohydrate sulfotransferase 4)
- EGFR (epidermal growth factor receptor)
- B4GALNT4 (beta-1,4-N-acetyl-galactosaminyltransferase 4)
- HSPA1A (heat shock protein family A (Hsp70) member 1A)
- ST14 (ST14 transmembrane serine protease matriptase)
- OGT (O-linked N-acetylglucosamine (GlcNAc) transferase)
- TRAK1 (trafficking kinesin protein 1)
- HAS2 (hyaluronan synthase 2)
- LAMB3 (laminin subunit beta 3)
- B4GALNT3 (beta-1,4-N-acetyl-galactosaminyltransferase 3)
- NAGK (N-acetylglucosamine kinase)
- LAMA3 (laminin subunit alpha 3)
- PTPRK (protein tyrosine phosphatase receptor type K)
- MGAT5 (alpha-1,6-mannosylglycoprotein 6-beta-N-acetylglucosaminyltransferase)
- TF (transferrin)
